Cell type: Basal-like cell, Pancreas, Pancreatic Ductal Adenocarcinoma
Species: Homo sapiens
Database: CellMarker 2.0
Papers: Transcriptional control of subtype switching ensures adaptation and growth of pancreatic cancer. eLife 2019 (PMID 31134896)
Tissue: Pancreas
Condition: Pancreatic Ductal Adenocarcinoma

Marker genes (3):
- KRT14 (keratin 14): experiment (PMID 31134896)
- KRT5 (keratin 5): experiment (PMID 31134896)
- S100A2 (S100 calcium binding protein A2): experiment (PMID 31134896)
